microRNA set: formation of primary germ layer
Species: Homo sapiens
Database: miEAA, miRPathDB GO Biological process mature

microRNAs (23):
hsa-miR-200a-5p, hsa-miR-9-5p, hsa-miR-451a, hsa-miR-26a-5p, hsa-miR-4746-5p, hsa-miR-133b, hsa-miR-29c-3p, hsa-miR-219a-5p, hsa-miR-101-3p, hsa-miR-34a-5p, hsa-miR-199a-5p, hsa-miR-624-3p, hsa-miR-196b-5p, hsa-miR-29b-3p, hsa-miR-145-5p, hsa-miR-943, hsa-miR-143-3p, hsa-miR-486-3p, hsa-miR-200a-3p, hsa-miR-2277-5p, hsa-miR-605-3p, hsa-miR-29a-3p, hsa-miR-146a-5p
